PMC10243915-uxad037 Suppl Supplementary Table S1B-Table s3b.pdf-121-RFX2 RFX2
Homo sapiens, Enrichr library Rummagene transcription factors

Study: PMC10243915
Set type: gene sets mined from supplementary tables of open-access papers
Resource: https://rummagene.com/

Genes (38):
- CAND2 (cullin associated and neddylation dissociated 2 (putative))
- MAP3K11 (mitogen-activated protein kinase kinase kinase 11)
- TDP2 (tyrosyl-DNA phosphodiesterase 2)
- CHSY1 (chondroitin sulfate synthase 1)
- EDRF1 (erythroid differentiation regulatory factor 1)
- TBC1D16 (TBC1 domain family member 16)
- MC1R (melanocortin 1 receptor)
- AKR1B1 (aldo-keto reductase family 1 member B)
- RAC2 (Rac family small GTPase 2)
- DMAP1 (DNA methyltransferase 1 associated protein 1)
- SMYD4 (SET and MYND domain containing 4)
- FANCC (FA complementation group C)
- FRZB (frizzled related protein)
- SNX29P2 (sorting nexin 29 pseudogene 2)
- MGAT4B (alpha-1,3-mannosyl-glycoprotein 4-beta-N-acetylglucosaminyltransferase B)
- ZNF800 (zinc finger protein 800)
- BIVM (basic, immunoglobulin-like variable motif containing)
- DCAF1 (DDB1 and CUL4 associated factor 1)
- SLC25A13 (solute carrier family 25 member 13)
- SUV39H2 (SUV39H2 histone lysine methyltransferase)
- PRDX6 (peroxiredoxin 6)
- TSPAN33 (tetraspanin 33)
- CTLA4 (cytotoxic T-lymphocyte associated protein 4)
- LAS1L (LAS1 like ribosome biogenesis factor)
- AP1S3 (adaptor related protein complex 1 subunit sigma 3)
- THOC5 (THO complex subunit 5)
- PRKCG (protein kinase C gamma)
- SMARCD2 (SWI/SNF related BAF chromatin remodeling complex subunit D2)
- CENPE (centromere protein E)
- SNX29 (sorting nexin 29)
- CPED1 (cadherin like and PC-esterase domain containing 1)
- ESR1 (estrogen receptor 1)
- MPPE1 (metallophosphoesterase 1)
- ZFP37 (ZFP37 zinc finger protein)
- ATXN7L3B (ataxin 7 like 3B)
- ANAPC13 (anaphase promoting complex subunit 13)
- ZFPL1 (zinc finger protein like 1)
- PIP4K2A (phosphatidylinositol-5-phosphate 4-kinase type 2 alpha)
